Organism: Sus scrofa
Source: Gene Ontology annotations
Aspect: molecular function
Evidence codes: IBA biological aspect of ancestor; ISS sequence or structural similarity

Genes annotated directly (1):
- RHO (rhodopsin): enables, ISS; IBA

Genes annotated directly: enables, IBA (4):
- OPN1SW (opsin 1, short wave sensitive)
- OPN5 (opsin 5)
- RGR (retinal G protein coupled receptor)
- RRH (retinal pigment epithelium-derived rhodopsin homolog)

GO term: G protein-coupled photoreceptor activity
Combining with incidental electromagnetic radiation, particularly visible light, and transmitting the signal across the membrane by activating an associated G-protein; promotes the exchange of GDP for GTP on the alpha subunit of a heterotrimeric G-protein complex.
Identifier: GO:0008020
Synonyms: G protein coupled photoreceptor activity; G-protein coupled photoreceptor activity; photoreceptor activity, G-protein coupled
Parent terms: is a G protein-coupled receptor activity; is a photoreceptor activity
